aorta
Homo sapiens, Harmonizome dataset GAD Gene-Disease Associations

The great arterial trunk that carries blood from the heart to be distributed by branch arteries through the body. (BRENDA Tissue and Enzyme Source Ontology, BTO_0000135)

Set type: disease
Association: gene-disease associations curated from genetic association studies
Measurement: genetic association by data aggregation from genome-wide association and other genetic association studies

Genes (33):
CNTN1, CRCP, FHIT, GLRA3, GNA12, GOT2, GRID1, HMCN1, KCTD7, LOXL1, MACROD2, MAGI2, MAGOHB, MAOB, MARCHF1, MPRIP, MTHFD1L, NAB1, NRG3, PCDH9, PLCH1, PPFIA2, QKI, RALYL, SHOC1,
SLC10A1, SLC35F1, SMG6, THSD7A, TMEM232, WDFY4, WWOX, ZFPM2
